Disease: Alzheimer's Disease, Focal Onset
Species: Homo sapiens
Database: DisGeNET, curated associations
UMLS: C0750900
Class: Mental or Behavioral Dysfunction

Associated genes (99):
- A2M (alpha-2-macroglobulin): score 0.30; CTD; 3 papers
- ACHE (acetylcholinesterase (Yt blood group)): score 0.30; CTD; 2 papers
- ADAM10 (ADAM metallopeptidase domain 10): score 0.30; CTD; 1 papers
- AMFR (autocrine motility factor receptor): score 0.30; CTD; 1 papers
- BIN1 (bridging integrator 1): score 0.30; CTD; 1 papers
- APOC1 (apolipoprotein C1): score 0.30; CTD; 2 papers
- APOE (apolipoprotein E): score 0.30; CTD; 9 papers
- APP (amyloid beta precursor protein): score 0.30; CTD; 35 papers
- ATP5F1A (ATP synthase F1 subunit alpha): score 0.30; CTD; 1 papers
- BAX (BCL2 associated X, apoptosis regulator): score 0.30; CTD; 1 papers
- BCHE (butyrylcholinesterase): score 0.30; CTD; 1 papers
- BCL2 (BCL2 apoptosis regulator): score 0.30; CTD; 1 papers
- BDNF (brain derived neurotrophic factor): score 0.30; CTD; 1 papers
- CALM1 (calmodulin 1): score 0.30; CTD; 1 papers
- CASP3 (caspase 3): score 0.30; CTD; 1 papers
- CD33 (CD33 molecule): score 0.30; CTD; 2 papers
- CHRNA7 (cholinergic receptor nicotinic alpha 7 subunit): score 0.30; CTD; 1 papers
- CHRNB2 (cholinergic receptor nicotinic beta 2 subunit): score 0.30; CTD; 1 papers
- CLU (clusterin): score 0.30; CTD; 3 papers
- TPP1 (tripeptidyl peptidase 1): score 0.30; CTD; 1 papers
- CR1 (complement C3b/C4b receptor 1 (Knops blood group)): score 0.30; CTD; 2 papers
- CRH (corticotropin releasing hormone): score 0.30; CTD; 1 papers
- CST3 (cystatin C): score 0.30; CTD; 2 papers
- CYP2D6 (cytochrome P450 family 2 subfamily D member 6 (gene/pseudogene)): score 0.30; CTD; 1 papers
- ACE (angiotensin I converting enzyme): score 0.30; CTD; 5 papers
- DHCR24 (24-dehydrocholesterol reductase): score 0.30; CTD; 1 papers
- DPYSL2 (dihydropyrimidinase like 2): score 0.30; CTD; 1 papers
- EIF2S1 (eukaryotic translation initiation factor 2 subunit alpha): score 0.30; CTD; 1 papers
- ENO1 (enolase 1): score 0.30; CTD; 1 papers
- EPHA1 (EPH receptor A1): score 0.30; CTD; 2 papers
- ESR1 (estrogen receptor 1): score 0.30; CTD; 1 papers
- F2 (coagulation factor II, thrombin): score 0.30; CTD; 1 papers
- GSK3B (glycogen synthase kinase 3 beta): score 0.30; CTD; 2 papers
- HFE (homeostatic iron regulator): score 0.30; CTD; 2 papers
- HLA-DRB5 (major histocompatibility complex, class II, DR beta 5): score 0.30; CTD; 1 papers
- HMOX1 (heme oxygenase 1): score 0.30; CTD; 1 papers
- IDE (insulin degrading enzyme): score 0.30; CTD; 1 papers
- IGF1 (insulin like growth factor 1): score 0.30; CTD; 1 papers
- IGF1R (insulin like growth factor 1 receptor): score 0.30; CTD; 1 papers
- IGF2 (insulin like growth factor 2): score 0.30; CTD; 1 papers
- IGF2R (insulin like growth factor 2 receptor): score 0.30; CTD; 1 papers
- IL1B (interleukin 1 beta): score 0.30; CTD; 1 papers
- INS (insulin): score 0.30; CTD; 2 papers
- INPP5D (inositol polyphosphate-5-phosphatase D): score 0.30; CTD; 1 papers
- INSR (insulin receptor): score 0.30; CTD; 1 papers
- LEP (leptin): score 0.30; CTD; 1 papers
- MAOB (monoamine oxidase B): score 0.30; CTD; 2 papers
- MAPT (microtubule associated protein tau): score 0.30; CTD; 7 papers
- MPO (myeloperoxidase): score 0.30; CTD; 1 papers
- MTHFR (methylenetetrahydrofolate reductase): score 0.30; CTD; 1 papers
- NOS3 (nitric oxide synthase 3): score 0.30; CTD; 2 papers
- NPY (neuropeptide Y): score 0.30; CTD; 1 papers
- PLAU (plasminogen activator, urokinase): score 0.30; CTD; 0 papers
- PLCG2 (phospholipase C gamma 2): score 0.30; CTD; 1 papers
- PPARG (peroxisome proliferator activated receptor gamma): score 0.30; CTD; 3 papers
- PRNP (prion protein (Kanno blood group)): score 0.30; CTD; 1 papers
- RELN (reelin): score 0.30; CTD; 1 papers
- PSEN1 (presenilin 1): score 0.30; CTD; 13 papers
- PSEN2 (presenilin 2): score 0.30; CTD; 3 papers
- PYY (peptide YY): score 0.30; CTD; 1 papers
- NECTIN2 (nectin cell adhesion molecule 2): score 0.30; CTD; 3 papers
- SLC2A4 (solute carrier family 2 member 4): score 0.30; CTD; 1 papers
- SOD2 (superoxide dismutase 2): score 0.30; CTD; 1 papers
- TF (transferrin): score 0.30; CTD; 2 papers
- TFAM (transcription factor A, mitochondrial): score 0.30; CTD; 1 papers
- TNF (tumor necrosis factor): score 0.30; CTD; 1 papers
- TPI1 (triosephosphate isomerase 1): score 0.30; CTD; 1 papers
- VEGFA (vascular endothelial growth factor A): score 0.30; CTD; 1 papers
- VSNL1 (visinin like 1): score 0.30; CTD; 1 papers
- SLC30A4 (solute carrier family 30 member 4): score 0.30; CTD; 1 papers
- PICALM (phosphatidylinositol binding clathrin assembly protein): score 0.30; CTD; 2 papers
- ADAMTS1 (ADAM metallopeptidase with thrombospondin type 1 motif 1): score 0.30; CTD; 1 papers
- ABCA7 (ATP binding cassette subfamily A member 7): score 0.30; CTD; 2 papers
- TOMM40 (translocase of outer mitochondrial membrane 40): score 0.30; CTD; 4 papers
- PGRMC1 (progesterone receptor membrane component 1): score 0.30; CTD; 1 papers
- CYP46A1 (cytochrome P450 family 46 subfamily A member 1): score 0.30; CTD; 1 papers
- ARC (activity regulated cytoskeleton associated protein): score 0.30; CTD; 1 papers
- NCSTN (nicastrin): score 0.30; CTD; 1 papers
- CD2AP (CD2 associated protein): score 0.30; CTD; 3 papers
- BACE1 (beta-secretase 1): score 0.30; CTD; 1 papers
- GAPDHS (glyceraldehyde-3-phosphate dehydrogenase, spermatogenic): score 0.30; CTD; 1 papers
- PCDH11X (protocadherin 11 X-linked): score 0.30; CTD; 1 papers
- ABI3 (ABI family member 3): score 0.30; CTD; 1 papers
- MS4A4A (membrane spanning 4-domains A4A): score 0.30; CTD; 1 papers
- WWOX (WW domain containing oxidoreductase): score 0.30; CTD; 1 papers
- TREM2 (triggering receptor expressed on myeloid cells 2): score 0.30; CTD; 2 papers
- SLC30A6 (solute carrier family 30 member 6): score 0.30; CTD; 1 papers
- CASS4 (Cas scaffold protein family member 4): score 0.30; CTD; 1 papers
- IQCK (IQ motif containing K): score 0.30; CTD; 1 papers
- MIR100 (microRNA 100): score 0.30; CTD; 1 papers
- MIR146A (microRNA 146a): score 0.30; CTD; 2 papers
- MIR296 (microRNA 296): score 0.30; CTD; 1 papers
- MIR375 (microRNA 375): score 0.30; CTD; 1 papers
- MIR505 (microRNA 505): score 0.30; CTD; 1 papers
- MIR766 (microRNA 766): score 0.30; CTD; 1 papers
- MIR708 (microRNA 708): score 0.30; CTD; 1 papers
- SNAR-I (small NF90 (ILF3) associated RNA I): score 0.30; CTD; 1 papers
- MIR3622B (microRNA 3622b): score 0.30; CTD; 1 papers
- MIR4467 (microRNA 4467): score 0.30; CTD; 1 papers
